microRNA set: tRNA-guanine transglycosylation (GO:0101030)
Species: Mus musculus
Database: miEAA, GO Annotations indirect mature

microRNAs (4):
- mmu-miR-1971
- mmu-miR-1981-5p
- mmu-miR-3110-5p
- mmu-miR-5125
